Organism: Homo sapiens
Source: Harmonizome dataset Pathway Commons Protein-Protein Interactions
Set type: interacting protein
Association: protein-protein associations from low-throughput or high-throughput protein-protein interaction data
Measurement: association by data aggregation

Genes (1):
UBC

Gene list: B4GALNT1
beta-1,4-N-acetyl-galactosaminyl transferase 1. GM2 and GD2 gangliosides are sialic acid-containing glycosphingolipids. GalNAc-T is the enzyme involved in the biosynthesis of G(M2) and G(D2) glycosphingolipids. GalNAc-T catalyzes the transfer of GalNAc into G(M3) and G(D3) by a beta-1,4 linkage, resulting in the synthesis of G(M2) and G(D2), respectively. Three transcript variants encoding different isoforms have been found for this gene. [provided by RefSeq, Feb 2013] (NCBI Entrez Gene Database, 2583)
Link: http://www.ncbi.nlm.nih.gov/gene/2583
